Organism: Homo sapiens
Source: RegNetwork

Targets (1):
- SOX10 (SRY-box transcription factor 10)

Regulator: HOXA3 (homeobox A3)
